# IKBKE (inhibitor of nuclear factor kappa B kinase subunit epsilon)

Organism: Homo sapiens
Source: KEA3, STRING.bind library
Content: physical partners from STRING

Interacting proteins (56):
MYL12A KIF11 STING1 HSPA9 CUL1 MAP3K14 GRID2IP SKP1 TBK1 HSPA1A TRIM27 TRAF2 IRF7 DLG5 RNF135 HSP90AA1 A1BG-AS1 SUMO1 TLR3 TNFAIP3 IFIH1 RIGI SIKE1 LNX1 FKBP5
NGF TAX1BP1 IKBKG PDZD2 TANK TRIM25 TICAM1 IRF3 AKT1 TLR4 TICAM2 WDR64 IGDCC3 SGK3 HSPA8 CASK CDC37 CALM3 MAGI3 BIRC6 MAVS TRAF6 MIB2 TRAF3 PATJ
MAP3K3 CD14 LY96 HSP90AB1 MIB1 MYL6
